OIP5
Homo sapiens, miEAA, miRTarBase mature

microRNAs (44):
- hsa-miR-103a-3p
- hsa-miR-1296-3p
- hsa-miR-139-5p
- hsa-miR-15b-5p
- hsa-miR-16-5p
- hsa-miR-193b-3p
- hsa-miR-218-5p
- hsa-miR-219a-5p
- hsa-miR-221-3p
- hsa-miR-222-3p
- hsa-miR-29c-3p
- hsa-miR-3199
- hsa-miR-33b-3p
- hsa-miR-365a-5p
- hsa-miR-365b-5p
- hsa-miR-371a-3p
- hsa-miR-371b-3p
- hsa-miR-4445-5p
- hsa-miR-4480
- hsa-miR-449c-3p
- hsa-miR-4648
- hsa-miR-4727-3p
- hsa-miR-4775
- hsa-miR-4782-3p
- hsa-miR-501-3p
- hsa-miR-502-3p
- hsa-miR-508-3p
- hsa-miR-515-3p
- hsa-miR-519e-3p
- hsa-miR-526b-5p
- hsa-miR-5580-3p
- hsa-miR-5690
- hsa-miR-578
- hsa-miR-590-3p
- hsa-miR-6080
- hsa-miR-621
- hsa-miR-6504-3p
- hsa-miR-6766-3p
- hsa-miR-6787-3p
- hsa-miR-6865-3p
- hsa-miR-767-5p
- hsa-miR-7977
- hsa-miR-8052
- hsa-miR-8086
